GO term: triglyceride-rich lipoprotein particle clearance
Species: Mus musculus
Database: Gene Ontology annotations
Description: The process in which a triglyceride-rich lipoprotein particle is removed from the blood via receptor-mediated endocytosis and its constituent parts degraded.
Identifier: GO:0071830
Parent terms: is a plasma lipoprotein particle clearance
Child terms with annotated genes: chylomicron remnant clearance (6); intermediate-density lipoprotein particle clearance (1)
Aspect: biological process
Evidence codes: IEA electronic annotation; IMP mutant phenotype; ISO sequence orthology; ISS sequence or structural similarity

Genes annotated directly (2):
- Apoe (apolipoprotein E): involved in, IMP PMID:23676495; ISS; IEA; ISO
- Lipa (lipase A, lysosomal acid type): acts upstream of or within, IMP PMID:33357458

Further genes annotated to more specific terms (5):
- Apoc3 (apolipoprotein C-III)
- Lmf1 (lipase maturation factor 1)
- Lipc (lipase C, hepatic type)
- Apoc1 (apolipoprotein C-I)
- Apoc2 (apolipoprotein C2)
